GO term: regulation of locomotion involved in locomotory behavior
Species: Homo sapiens
Database: Gene Ontology annotations
Description: Any process that modulates the frequency, rate, or extent of the self-propelled movement of a cell or organism from one location to another in a behavioral context; the aspect of locomotory behavior having to do with movement.
Identifier: GO:0090325
Parent terms: is a regulation of locomotion; is a regulation of behavior
Regulates: regulates locomotion involved in locomotory behavior
Child terms with annotated genes: positive regulation of locomotion involved in locomotory behavior (2); negative regulation of locomotion involved in locomotory behavior (1)
Aspect: biological process
Evidence codes: IEA electronic annotation; IGI genetic interaction

Genes annotated directly (2):
- CARTPT (CART prepropeptide): involved in, IEA
- DRD2 (dopamine receptor D2): involved in, IEA

Shown not to apply (1):
- GNB3 (G protein subunit beta 3): involved in, IGI with UniProtKB:Q61011 PMID:29206867

Further genes annotated to more specific terms (3):
GRIA1, GHSR, VPS35
